orofacial cleft 5
Drosophila melanogaster, Alliance of Genome Resources disease annotations

An orofacial cleft that has material basis in mutation in the MSX1 gene on chromosome 4p16.

Identifier: DOID:0080399
Synonyms: nonsyndromic cleft lip with or without cleft palate 5; OFC5
Parent terms: is a orofacial cleft
Evidence codes: IEA electronic annotation

Associated genes (1):
- Dr (Drop): implicated via orthology, IEA based on MSX1 (Hsa)
